Organism: Mus musculus
Source: DIANA-TarBase v9

Targets supported by HITS-CLIP (67):
- Ska2 (spindle and kinetochore associated complex subunit 2)
- Yeats4 (YEATS domain containing 4)
- Krt17 (keratin 17)
- Gimap3 (GTPase, IMAP family member 3)
- Arhgdia (Rho GDP dissociation inhibitor alpha)
- Smarca4 (SWI/SNF related, matrix associated, actin dependent regulator of chromatin, subfamily a, member 4)
- Rpa1 (replication protein A1)
- Csnk1a1 (casein kinase 1, alpha 1)
- Zmiz1 (zinc finger, MIZ-type containing 1)
- Dusp2 (dual specificity phosphatase 2)
- Elk4 (ETS transcription factor ELK4)
- Cramp1 (cramped chromatin regulator 1)
- Pigm (phosphatidylinositol glycan anchor biosynthesis, class M)
- Antxr2 (anthrax toxin receptor 2)
- Smcr8 (Smith-Magenis syndrome chromosome region, candidate 8 homolog (human))
- Rpa2 (replication protein A2)
- Zfx (zinc finger protein X-linked)
- Grhl1 (grainyhead like transcription factor 1)
- H2ac8 (H2A clustered histone 8)
- Msl2 (MSL complex subunit 2)
- Ccnd3 (cyclin D3)
- Poc1a (POC1 centriolar protein A)
- Eif4h (eukaryotic translation initiation factor 4H)
- Kat7 (K(lysine) acetyltransferase 7)
- Tnrc6c (trinucleotide repeat containing 6c)
- Baz1b (bromodomain adjacent to zinc finger domain, 1B)
- Fhod1 (formin homology 2 domain containing 1)
- Capza2 (capping actin protein of muscle Z-line subunit alpha 2)
- Zdhhc21 (zinc finger, DHHC domain containing 21)
- Leprotl1 (leptin receptor overlapping transcript-like 1)
- Furin (furin, paired basic amino acid cleaving enzyme)
- Tm9sf1 (transmembrane 9 superfamily member 1)
- Vapb (vesicle-associated membrane protein, associated protein B and C)
- Limch1 (LIM and calponin homology domains 1)
- Abcb7 (ATP-binding cassette, sub-family B member 7)
- Marchf6 (membrane associated ring-CH-type finger 6)
- Arhgap31 (Rho GTPase activating protein 31)
- Neurl4 (neuralized E3 ubiquitin protein ligase 4)
- Stip1 (stress-induced phosphoprotein 1)
- Clec16a (C-type lectin domain family 16, member A)
- Rras2 (RAS oncogene related 2)
- Tubb5 (tubulin, beta 5 class I)
- Mast2 (microtubule associated serine/threonine kinase 2)
- Ubtf (upstream binding transcription factor, RNA polymerase I)
- Prr36 (proline rich 36)
- Hnrnpdl (heterogeneous nuclear ribonucleoprotein D-like)
- Eml2 (echinoderm microtubule associated protein like 2)
- Mrpl3 (mitochondrial ribosomal protein L3)
- Gm49378
- Sik2 (salt inducible kinase 2)
- Ncbp1 (nuclear cap binding protein subunit 1)
- Arhgap1 (Rho GTPase activating protein 1)
- Polr2a (polymerase (RNA) II (DNA directed) polypeptide A)
- Papolg (poly(A) polymerase gamma)
- Smurf2 (SMAD specific E3 ubiquitin protein ligase 2)
- Hells (helicase, lymphoid specific)
- Wnk1 (WNK lysine deficient protein kinase 1)
- Cdc42bpg (CDC42 binding protein kinase gamma)
- Cbl (Cbl proto-oncogene)
- Rad54l2 (RAD54 like 2 (S. cerevisiae))
- Vps37b (vacuolar protein sorting 37B)
- Sf3b2 (splicing factor 3b, subunit 2)
- Mfhas1 (malignant fibrous histiocytoma amplified sequence 1)
- Cep43 (centrosomal protein 43)
- Rai14 (retinoic acid induced 14)
- Dnmt1 (DNA methyltransferase 1)
- Igtp (interferon gamma induced GTPase)

microRNA: mmu-miR-6927-5p
